Factor: TBXT (T-box transcription factor T)
Organism: Homo sapiens
Source: GTRD 20.06 (part 2 of 2)
Method: at least one ChIP-seq meta-cluster of the factor in the promoter, -1000 to +100 bp from the transcription start site

Bound genes, continued:
HIGD2B, HIP1, HIRA, HIST1H3B, HLA-J, HLCS, HLTF, HMBOX1, HMGB2, HMGB3P15, HMGN2, HMGXB4, HNF4A-AS1, HNMT, HNRNPA1P45, HNRNPA2B1, HNRNPD, HNRNPF, HNRNPH3, HNRNPU, HNRNPUL1, HOMER1, HOPX, HOXA2, HOXA9,
HOXB-AS1, HOXB1, HOXB5, HOXC13-AS, HP1BP3, HPF1, HPS3, HPS6, HPSE2, HROB, HSD11B1L, HSD17B6, HSD17B7, HSD17B8, HSPA5, HSPA5-DT, HSPA8, HSPA9, HSPB8, HSPBAP1, HSPBP1, HSPD1, HSPE1, HSPE1-MOB4, HSPH1,
HTD2, HTR1B, HVCN1, HYCC1, HYI, HYI-AS1, IARS2, IBA57, IBA57-DT, ICA1L, ICE1, ID2, IDH1, IDH3A, IER2, IER3, IFI6, IFIT2, IFNA14, IFNA17, IFNGR1, IFRD1, IFRD2, IFT74, IFT88,
IFTAP, IGBP1P3, IGF1, IGF2BP1, IGF2BP2, IGF2BP3, IGHV3-30-2, IGSF10, IGSF3, IKZF2, IKZF3, IKZF4, IKZF5, IL11RA, IL18R1, IL1R1, IL23A, IL23R, ILF3, ILF3-DT, IMP4, IMPACT, IMPDH1, IMPG1, IMPG2,
ING1, ING2, ING2-DT, INHBA, INHBA-AS1, INIP, INO80, INPP4A, INPPL1, INSM1, INTS14, INTS4, INTS8, INTS9, INTU, IP6K2, IPCEF1, IPO5, IPO8, IPPK, IQCE, IQGAP2, IQGAP3, IRAG1-AS1, IREB2,
IRF9, ISL1, ISOC2, IST1, ISYNA1, ITGA5, ITGA6, ITGA7, ITGAE, ITGAEP1, ITGB1, ITGB1-DT, ITGB8, ITPR2, ITPRID1, ITPRIP, ITSN1, ITSN2, IWS1, JADE1, JAKMIP2, JARID2, JMJD1C, JPH4, JUP,
KALRN, KANK2, KANK3, KANSL1-AS1, KAT14, KAT5, KAT6A, KAT6B, KAT7, KATNA1, KATNB1, KAZN-AS1, KBTBD6, KBTBD6-DT, KBTBD7, KCNA3, KCNAB1, KCNC1, KCNE3, KCNF1, KCNH2, KCNIP4, KCNJ6, KCNQ3, KCNT2,
KCP, KCTD10, KCTD21, KCTD6, KCTD8, KCTD9, KDELR2, KDM1A, KDM2B, KDM3A, KDM3B, KDM8, KDSR, KEL, KHDC4, KIAA0513, KIAA1143, KIAA1191, KIAA1328, KIAA1671, KIF15, KIF18A, KIF1B, KIF21A, KIF23-AS1,
KIF25, KIF26B-AS1, KIF9, KIFAP3, KIFC3, KLC4, KLF13, KLF14, KLHDC10, KLHDC4, KLHDC7A, KLHL32, KLHL4, KLHL6-AS1, KLHL7, KLRB1, KMT2B, KMT5C, KNL1, KNSTRN, KNTC1, KPNA2, KPNB1, KPNB1-DT, KPTN,
KRABD2, KRABD3, KRAS, KRT18, KRT19, KRT8, KRTAP1-5, KRTAP13-3, KRTAP4-1, KRTCAP2, KSR1, KY, KYAT1, KYAT3, L1TD1, LACTB, LACTB2-AS1, LAMA1, LAMA4, LAMB1, LAMTOR2, LANCL2, LARGE1, LARP1, LARP6,
LARP7, LARS1, LARS2, LASP1, LBHD1, LCORL, LCP1, LDB1, LDLR, LDLRAD3, LEF1, LEF1-AS1, LEFTY1, LEMD2, LEMD3, LEPROTL1, LFNG, LGI1, LHX1, LHX6, LIFR, LIG1, LIG4, LIMA1, LIMCH1,
LIMS1, LIN28A, LIN28B, LIN54, LIN7C, LINC-PINT, LINC00112, LINC00261, LINC00347, LINC00445, LINC00458, LINC00467, LINC00479, LINC00560, LINC00670, LINC00690, LINC00869, LINC00871, LINC00877, LINC00886, LINC00924, LINC00941, LINC00993, LINC01007, LINC01100,
LINC01101, LINC01124, LINC01139, LINC01152, LINC01210, LINC01275, LINC01283, LINC01331, LINC01363, LINC01470, LINC01479, LINC01483, LINC01508, LINC01513, LINC01549, LINC01558, LINC01603, LINC01609, LINC01619, LINC01623, LINC01625, LINC01687, LINC01704, LINC01716, LINC01780,
LINC01844, LINC01852, LINC01909, LINC02026, LINC02028, LINC02052, LINC02068, LINC02093, LINC02140, LINC02192, LINC02205, LINC02243, LINC02248, LINC02280, LINC02303, LINC02309, LINC02330, LINC02408, LINC02418, LINC02473, LINC02482, LINC02526, LINC02607, LINC02615, LINC02669,
LINC02693, LINC02709, LINC02725, LINC02730, LINC02751, LINC02777, LINC02798, LINC02809, LINC02870, LINC02889, LINC02920, LINC02947, LINC02955, LINC02971, LINC02980, LINC03011, LINC03014, LINC03015, LINC03017, LINC03053, LINC03146, LINC03235, LIPA, LIPH, LIPT2-AS1,
LIX1, LMAN2L, LMCD1, LMNB1, LMNB1-DT, LMO7, LNC-LBCS, LNCMB2, LNCOG, LNPEP, LOC100130268, LOC100131557, LOC100131736, LOC100288853, LOC100418961, LOC100420658, LOC100421775, LOC100422639, LOC100506235, LOC100996660, LOC101927269, LOC101927661, LOC101927839, LOC101928053, LOC101928782,
LOC101928796, LOC101928937, LOC101929457, LOC102546299, LOC102723341, LOC105369167, LOC105369306, LOC105370047, LOC105370103, LOC105370473, LOC105370969, LOC105371574, LOC105371899, LOC105374593, LOC107985532, LOC112267969, LOC112268270, LOC122455340, LOC124900209, LOC124900269, LOC124900275, LOC124900461, LOC124900520, LOC124901221, LOC124901405,
LOC124902045, LOC124902477, LOC124902727, LOC124902923, LOC124903421, LOC124904116, LOC124904411, LOC124905092, LOC124905119, LOC124906145, LOC124906148, LOC124906892, LOC124907880, LOC283299, LOC388282, LOC646012, LOHAN2, LONP1, LONRF2, LOXL1, LOXL1-AS1, LOXL2, LPAR1, LPAR2, LPCAT3,
LPIN1, LRBA, LRCH3, LRIG1, LRP10, LRP12, LRPPRC, LRRC14, LRRC2, LRRC23, LRRC37A5P, LRRC41, LRRC45, LRRC47, LRRC49, LRRC4C, LRRC51, LRRC52, LRRC74B, LRRC8B, LRRCC1, LRSAM1, LSG1, LSM6, LSM8,
LTBR, LTN1, LTV1, LUC7L2, LURAP1L, LY6G6D, LYPLAL1, LYPLAL1-DT, LYSMD1, LYST, LZTFL1, LZTS1-AS1, MACC1-OT1, MACROH2A1, MAD2L1BP, MADD, MAGI2, MAGOHB, MAK16, MAN1C1, MAP1B, MAP1LC3B, MAP1S, MAP2K1, MAP2K4,
MAP2K5, MAP3K7, MAP3K9, MAP3K9-DT, MAPK10-AS1, MAPK14, MAPKBP1, MARCHF10-AS1, MARCHF7, MARCHF8, MARVELD3, MATCAP2, MATN3, MAZ, MBD1, MBD2, MBD5, MBD6, MBNL1, MBNL3, MC1R, MCC, MCCC2, MCF2L, MCM6,
MCRIP2, MCTP2, MDC1, MDH1, MDK, MDM2, MDM4, MECOM, MED12L, MED25, MED28, MED28-DT, MED30, MED6, MEF2C, MEF2D, MEIS1, MEIS2, MEPCE, MESP1, MESP2, MET, METTL14, METTL14-DT, METTL15,
METTL25, METTL26, METTL3, MEX3B, MFAP3, MFAP4, MFSD1, MFSD11, MGA, MGLL, MGME1, MICAL2, MICOS13, MICU3, MID1, MID1IP1, MIMS1, MINDY2, MINDY2-DT, MIOS, MIOX, MIPEPP3, MIR106AHG, MIR210, MIR210HG,
MIR2113HG, MIR297, MIR302A, MIR302C, MIR302CHG, MIR302D, MIR3124, MIR3666, MIR3678, MIR3684, MIR378D2HG, MIR3913-1, MIR3937, MIR4256, MIR4435-1, MIR4449, MIR449C, MIR4515, MIR4654, MIR4669, MIR4703, MIR5188, MIR548AI, MIR548H4, MIR548X2,
MIR5590, MIR562, MIR570, MIR5702, MIR584, MIR6089, MIR6821, MIR7843, MIR9-1HG, MIRLET7I, MIRLET7IHG, MIS18A-AS1, MIXL1, MKKS, MKNK1-AS1, MLEC, MLH1, MLLT10, MLNR, MLST8, MLX, MLXIP, MMADHC, MMP11, MMP15,
MMP2, MMRN2, MMS22L, MND1, MNT, MOB1AP1, MOB4, MOK, MON2, MORC2, MORC3, MORF4L1, MORN4, MOXD1, MPC2, MPG, MPLKIP, MPP1, MPPE1, MREGP1, MRFAP1L2, MRM3, MROH6, MRPL1, MRPL12,
MRPL13, MRPL2, MRPL20, MRPL22, MRPL34, MRPL36, MRPL40, MRPL44, MRPL47, MRPL48, MRPL49P2, MRPL51, MRPL52, MRPL57, MRPL57P1, MRPS15, MRPS17P3, MRPS23, MRPS27, MRPS28, MRPS5, MRTFB, MS4A6A, MSGN1, MSH2,
MSH6, MSI1, MSRA, MSRB3, MSX1, MT-TH, MT-TL2, MT-TS2, MTA2, MTA3, MTCH2P3, MTCO1P11, MTCO1P15, MTCO1P20, MTCO1P38, MTCO1P39, MTCO1P45, MTCO2P1, MTCO2P20, MTDH, MTF2, MTFMT, MTG1, MTG2, MTHFD2L,
MTHFR, MTMR2, MTMR7, MTMR9, MTND2P21, MTUS1, MTUS1-DT, MUC19, MUSK, MYADM, MYBL1, MYBPC1, MYC, MYCBP, MYCBP2, MYCN, MYH15, MYLIP, MYLK3, MYO10, MYO16, MYO18A, MYO19, MYO1B, MYO1B-AS1,
MYO3B-AS1, MYO5B, MYO9A-AS1, MYOCOS, MYOM2, MYORG, MYOZ3, MYRFL, MZF1, NAA16, NAA35, NAA38, NAALAD2, NABP1, NADK2, NAGPA, NAGPA-AS1, NAIF1, NANOG, NANP, NAP1L1, NAPA, NAPEPLD, NAV2, NBAS,
NBEA, NBN, NCAM1, NCAPD2, NCAPG, NCBP3, NCOA4, NCOA7, NCOR1, NDEL1, NDP, NDRG2, NDRG3, NDST1, NDUFA5, NDUFAF5, NDUFAF6, NDUFB5, NDUFB8, NDUFS2, NDUFS4, NDUFV2, NEB, NEBL, NECTIN2P1,
NEDD4L, NEFM, NEK2, NEK5, NELFA, NELFE, NEPRO-AS1, NEURL2, NEURL4, NEUROD1, NEUROG1, NEUROG3, NF1, NFASC, NFATC3, NFATC4, NFE2L3, NFIX, NFKB2, NFKBIA, NFKBIB, NGDN, NHLRC3, NHS, NHSL1,
NIBAN2, NID1, NID2, NIFK, NIFKP3, NIFKP9, NIM1K, NIPAL2, NIPSNAP1, NIT2, NKAIN2, NKD1, NKILA, NKIRAS2, NKTR, NKX3-2, NLGN1-AS1, NLGN4X, NLN, NLRP4, NME5, NMRK2, NOA1, NOC3L, NOD1,
NOL11, NOL9, NOLC1, NOP53, NOSTRIN, NOX3, NPEPPS, NPM2, NR1D2, NR1H3, NR2C2, NR2E3, NR2F1, NR3C1, NR3C2, NRCAM, NRDE2, NRG1, NRG2, NRIP1, NRP2, NRXN2, NSD3, NSG1, NSMCE2,
NSMCE4A, NSUN5, NT5C, NT5C3B, NTAQ1, NTHL1, NTMT2, NUAK1, NUCKS1, NUDCD1, NUDCD3, NUDT16L1, NUDT6, NUF2, NUMA1, NUMBL, NUP133, NUP205, NUP214, NUP54, NUP88, NUTF2, NXN, NXPH4, OBI1-AS1,
OCIAD1, ODAD2, ODAD3, ODF2L, ODF4, OGT, OLA1, OLFM1, OLFM3, OLMALINC, OPRK1, OR10D1P, OR2B3, OR51L1, OR52E1, OR52K1, OR52L2P, OR5H5P, OR5L1, OR6C70, OR6F1, OR7E91P, OR9A2, ORC4, ORMDL1,
ORMDL3, OSBPL8, OSBPL9, OSR2, OTUB1, OTX2, OVCH2, OVOS2P, OXR1, OXSR1, P2RY10BP, P4HA1, P4HA2, PABPC1, PABPC4, PABPC5, PABPN1, PACC1, PACS1, PACSIN1, PACSIN2, PAG1, PAK4, PALB2, PALLD,
PAM, PAN3, PAPLN, PAPOLA, PAPPA, PAPPA2, PAQR3, PARAIL, PARD3B, PARP6, PAX2, PAX9, PAXBP1, PBX1, PBX1-AS1, PBX2, PCBP1-AS1, PCBP2, PCDH10-DT, PCDHGC4, PCED1B, PCGF1, PCID2, PCIF1, PCLAF,
PCM1, PCNP, PCNX2, PCSK1, PCSK5, PDCD10, PDCD6, PDE1C, PDE4A, PDE4D, PDE8A, PDGFA, PDGFRA, PDIA5, PDK1, PDP1, PDP2, PDS5B, PDXP-DT, PDZD7, PELP1, PELP1-DT, PEMT, PEPD, PES1,
PET117, PEX1, PEX13, PEX14, PEX16, PEX26, PFKFB4, PGAM1, PGAP1, PGAP3, PGD, PGGT1B, PGK1, PGLYRP2, PGM3, PGRMC2, PHACTR2-AS1, PHACTR4, PHAF1, PHAX, PHB1, PHF23, PHF3, PHGDH, PHLDA1,
PHYH, PHYKPL, PI15, PICALM, PIERCE2, PIGF, PIGG, PIGU, PIGW, PIK3C2B, PIK3R1, PIK3R3, PIKFYVE, PIM2, PINX1, PIP5KL1, PIPOX, PITPNA, PITPNC1, PJA1, PJA2, PKM, PKN3, PKNOX2, PLA2G15,
PLAAT5, PLAGL1, PLAU, PLCE1-AS2, PLCXD1, PLCXD2, PLD1, PLEKHA5, PLEKHA8, PLEKHA8P1, PLEKHG2, PLEKHG3, PLEKHG6, PLIN1, PLK1, PLK4, PLPBP, PLSCR1, PLSCR4P1, PLXDC1, PLXNC1, PMCH, PMEL, PMEPA1, PMS1,
PMS2, PNKD, PNN, PNPLA3, PNPLA6, PNPLA8, PNRC1, PNRC1-DT, PNRC2, POC1A, POC1B-GALNT4, PODXL, POGLUT1, POLD3, POLDIP3, POLE, POLI, POLR2B, POLR2M, POLR3B, POLR3H, POM121C, POM121L12, POMGNT1, POMT1,
POU2F1, PPA1, PPA2, PPARGC1A, PPCDC, PPFIA1, PPFIA2-AS1, PPIAP46, PPM1H, PPM1J, PPM1K, PPM1K-DT, PPME1, PPP1R12A, PPP1R12B, PPP1R16B, PPP1R18, PPP1R1C, PPP1R21, PPP1R3B, PPP1R8, PPP1R9B, PPP2CA, PPP2R3A, PPP2R5A,
PPP2R5C, PPP3CA, PPP3CA-DT, PPP4R3A, PPP4R3B, PPP4R3B-DT, PPRC1, PRANCR, PRDM10, PRDX1, PRDX5, PREPL, PREX2, PRH1, PRH1-PRR4, PRICKLE1, PRICKLE2, PRKAA1, PRKAB2, PRKAG2, PRKAR1B, PRKCE, PRKCQ, PRKCQ-AS1, PRKCSH,
PRKCZ, PRKD2, PRKG1, PRMT5, PRNCR1, PROCA1, PROM1, PROSER1, PROSER2, PROZ, PRPF40B, PRPSAP1, PRR14, PRR4, PRR5L, PRRC1, PRRC2A, PRRT4, PRSS23, PRSS56, PRTG, PRXL2C, PSMA1, PSMA2P3, PSMA3,
PSMB5, PSMC2, PSMC4, PSMD11, PSMD14-DT, PSMD3, PSMD6, PSMD8, PSME3IP1, PSMG1, PSMG2, PSPH, PTBP1, PTBP2, PTCD1, PTCH1, PTCH2, PTCHD1, PTK7, PTMA, PTP4A2, PTPA, PTPN12, PTPN13, PTPN18,
PTPN22, PTPN4, PTPN6, PTPN9, PTPRC, PTPRE, PTPRG, PTPRO, PTPRQ, PTPRR, PTPRZ1, PTRHD1, PTS, PUF60, PUM1, PUS10, PVT1, PXMP2, QRICH1, QTGAL, QTRT1, R3HDM1, R3HDM2-DT, RAB11FIP4, RAB17,
RAB17-DT, RAB1B, RAB3C, RAB44, RAB5C, RAB7A, RABGAP1, RABGAP1L, RABGAP1L-DT, RACGAP1, RACK1, RAD50, RAD51, RAD51B, RAD51D, RAD52, RAD54L, RAD9B, RAF1, RAG1, RALGAPA1, RALGDS, RANBP17, RANBP2, RANBP9,
RAPGEF2, RAPGEF4, RAPH1, RARG, RASA2, RASAL2, RASAL2-AS1, RASGRP3, RASSF6, RB1, RB1-DT, RBBP6, RBBP7, RBBP9, RBFOX2, RBM25, RBM26, RBM26-AS1, RBM39, RBM48, RBMXL1, RBP1, RBPJ, RBSN, RC3H2,
RCAN3, RCC2, RCOR1, RCOR2, RCOR3, RCVRN, RDH14, RDX, REEP2, REEP5, RELL1, RELN, RESF1, REST, REXO2, RFC1, RFC3, RFFL, RFTN1, RFX1, RFX4, RGMB, RGMB-AS1, RGS12, RGS3,
RGS7, RGS8, RGS9, RGSL1, RHBDD2, RHBDD3, RHBDF1, RHEB, RHEBL1, RHOB, RHOBTB2-AS1, RHOF, RHOH, RIC8B, RIF1, RIGI, RIMOC1, RIMS1, RIOK2, RIPK1, RIPOR3, RIPPLY1, RIPPLY2, RIT1, RLF,
RMDN3, RMND1, RMP24, RN7SK, RN7SKP118, RN7SKP122, RN7SKP225, RN7SKP244, RN7SKP276, RN7SL15P, RN7SL183P, RN7SL35P, RN7SL726P, RNA5SP101, RNA5SP373, RNA5SP476, RNA5SP499, RNA5SP79, RNA5SP84, RNA5SP98, RNASEH2B, RND3, RNF111, RNF125, RNF13,
RNF139, RNF139-DT, RNF141, RNF167, RNF213, RNF216, RNF216P1, RNF4, RNF43, RNF44, RNF8, RNGTT, RNMT, RNPC3, RNU1-133P, RNU4-2, RNU4-31P, RNU4ATAC, RNU5A-1, RNU5A-7P, RNU5D-1, RNU5E-1, RNU5E-6P, RNU6-1011P, RNU6-1082P,
RNU6-108P, RNU6-1090P, RNU6-1095P, RNU6-1137P, RNU6-1141P, RNU6-1177P, RNU6-1195P, RNU6-1250P, RNU6-1329P, RNU6-194P, RNU6-2, RNU6-20P, RNU6-273P, RNU6-304P, RNU6-34P, RNU6-397P, RNU6-39P, RNU6-400P, RNU6-702P, RNU6-71P, RNU6-777P, RNU6-783P, RNU6-796P, RNU6-84P, RNU6-877P,
RNU6-890P, RNU6-951P, RNU6-960P, RNU6ATAC, RNU6ATAC34P, RNU6ATAC5P, RNU7-14P, RNU7-155P, RNU7-88P, RNVU1-34, RNY1, RNY3, RNY4P13, RO60, ROBO2, ROBO4, ROCK1, ROR1, ROR2, RORA-AS1, RPF1, RPGRIP1L, RPH3AL, RPIA, RPL12,
RPL13A, RPL13AP26, RPL13P5, RPL17, RPL17-C18orf32, RPL21P24, RPL21P98, RPL22, RPL23, RPL23A, RPL23AP18, RPL23AP34, RPL23AP79, RPL26, RPL26P19, RPL30P16, RPL36, RPL5P19, RPL7AP14, RPL7AP50, RPL7P12, RPL7P35, RPL7P60, RPLP2P4, RPP14,
RPRD1B, RPRML, RPS10, RPS10-NUDT3, RPS11, RPS15A, RPS15AP29, RPS18P1, RPS19, RPS20, RPS20P29, RPS21P5, RPS23P3, RPS27, RPS29P14, RPS2P57, RPS3A, RPS4XP6, RPS6KA2, RPS7P3, RPS8, RPSAP11, RRBP1, RRM1, RRM2B,
RSAD2, RSBN1, RSBN1L, RSF1, RSKR, RSPO2, RSRC1, RSRC2, RTN4R, RTRAF, RTTN, RUNX1T1, RUSC2, RWDD2A, RXRB, S100A10, S100PBP, SAE1, SALL2, SAMD11, SAMD14, SAMD3, SAMD4A, SARM1, SASH1,
SAT2, SATB2, SAYSD1, SCAF1, SCAPER, SCARNA17, SCD, SCG5-AS1, SCGB3A2, SCN3B, SCN8A, SCNN1A, SCO1, SCRN2, SCYL3, SDE2, SDHAP2, SDHC, SEC14L1, SEC14L5, SEC22B, SEC22C, SEC61B, SEC62, SECISBP2,
SECISBP2L, SELENOP, SEMA3C, SEMA3E, SEMA6A, SEPHS1, SEPTIN11, SEPTIN7, SEPTIN7-DT, SEPTIN9, SERBP1, SERGEF, SERHL2, SERINC3, SERPINB1, SERPING1, SERPINI1, SET, SETBP1, SETD5, SETDB2, SEZ6L2, SF3B5, SF3B6, SFR1,
SFRP1, SFRP2, SFSWAP, SFT2D1, SFT2D3, SFTA1P, SFTA2, SFXN4P1, SGK3, SGPP1, SGSH, SGSM2, SH2B3, SH2D4B, SH3BP5L, SH3D19, SH3GL1, SH3GLB1, SH3PXD2B, SH3RF2, SH3TC2, SH3TC2-DT, SHB, SHBG, SHCBP1,
SHISA3, SHLD1, SHLD3, SHOC2, SHOX2, SHPRH, SHROOM4, SIAH1, SIDT2, SIL1, SIMC1, SIN3A, SIPA1L1, SIRT1, SIRT2, SKA3, SKAP1, SKAP2, SKIC2, SKIC3, SKIDA1, SLA, SLAMF7, SLAMF8, SLC11A2,
SLC12A8, SLC15A4, SLC16A10, SLC16A11, SLC16A3, SLC17A5, SLC20A1, SLC22A11, SLC24A1, SLC25A11, SLC25A12, SLC25A13, SLC25A23, SLC25A25, SLC25A39, SLC25A40, SLC25A42, SLC25A45, SLC25A53, SLC26A11, SLC26A7, SLC27A6, SLC29A1, SLC29A2, SLC2A12,
SLC2A6, SLC33A1, SLC35A4, SLC35B4, SLC35F1, SLC37A3, SLC38A2, SLC38A4-AS1, SLC38A8, SLC39A11, SLC39A13, SLC39A14, SLC39A3, SLC39A6, SLC39A7, SLC39A8, SLC40A1, SLC41A3, SLC43A1, SLC45A4, SLC4A2, SLC51A, SLC7A11, SLC7A13, SLC7A3,
SLC7A7, SLC9A4, SLFN13, SLMAP, SLU7, SLX4IP, SMAD3, SMAD4, SMAD5, SMAD6, SMAD7, SMARCA2, SMARCA4, SMARCAD1, SMARCAD1-DT, SMARCE1, SMC4, SMC5, SMC6, SMCHD1, SMG1P1, SMG5, SMG7, SMG7-AS1, SMIM13,
SMIM14, SMIM14-DT, SMIM30, SMIM5, SMPD3, SMS, SMYD2, SMYD3, SNAP23, SNAPC3, SNCG, SNHG16, SNHG29, SNORA10, SNORA21, SNORA26, SNORA70B, SNORA74A, SNORA75B, SNORD113-4, SNORD13, SNORD42B, SNORD46, SNORD49A, SNORD54,
SNORD55, SNORD58B, SNORD84, SNORD95, SNRPA1, SNRPA1-DT, SNRPB2, SNRPN, SNUPN, SNX11, SNX14, SNX16, SNX17, SNX19, SNX5, SOAT1, SOCS2, SOD2, SON, SORBS2, SOS1, SOS2, SOWAHB, SOX10, SOX2-OT,
SOX6, SP4, SP5, SP7, SP8, SP9, SPAG1, SPAG16, SPAG9, SPHK2, SPIN3, SPINK5, SPIRE2, SPNS3, SPOCD1, SPOP, SPOUT1, SPPL2B, SPRED2, SPRY2, SPRY4, SPRYD4, SPRYD7, SPSB4, SPTY2D1,
SQOR, SQSTM1, SRCAP, SREBF1, SREK1, SRP54, SRRM1, SRRM2, SRSF10, SRSF2, SRSF3, SRSF9, SSBP2, SSBP3, SSPN, SSR1, ST18, ST6GAL1, STAG1-DT, STAG2, STAG3, STAP2, STARD10, STARD13, STARD4,
STARD9, STAT1, STAT3, STEAP2, STEAP2-AS1, STEEP1, STK11IP, STK17A, STK25, STK3, STK32A, STK32B, STK36, STK38, STKLD1, STMN1, STON2, STPG1, STPG3, STRA6, STRIP1, STRN4, STT3A, STT3A-AS1, STX16,
STX16-NPEPL1, STXBP1, STXBP3, STXBP4, SUCLA2, SUCLG2-DT, SUCO, SUGCT, SUGT1, SUGT1-DT, SULF1, SUPT5H, SUPT6H, SUSD6, SV2A, SVIP, SYCP2L, SYN2, SYNDIG1, SYNE2, SYNGR4, SYNPO2, SYNPR, SYNRG, SYT1,
SYT6, SYTL2, SZRD1, TACC2, TACR1-AS1, TACR3-AS1, TADA3, TAF1, TAF1D, TAF2, TAF3, TAF4B, TAF9B, TAFA2, TAGLN3, TAMALIN, TANC2, TANGO6, TANK, TAOK3, TARS2, TAS1R1, TBC1D1, TBC1D16, TBC1D17,
TBC1D2, TBC1D4, TBC1D5, TBC1D8, TBC1D8B, TBC1D9, TBCC, TBKBP1, TBL1X, TBPL1, TBX3, TBX4, TBX6, TBXT, TC2N, TCAIM, TCEA1, TCEA3, TCF12, TCF4, TCF7L1, TCF7L2, TCHP, TCN2, TCP11L1,
TDO2, TDRD12, TDRG1, TECRL, TEKT3, TENM2, TENM3, TENT5A, TESC, TESK2, TEX10, TEX2, TEX41, TFAM, TFAP2A, TFB1M, TFCP2, TFG, TFRC, TGIF1, TGOLN2, THAP1, THAP12, THAP2, THAP4,
THEM4, THRAP3, THSD4, THTPA, THUMPD1, THUMPD3-AS1, THYN1, TIAM1, TIMM21, TIMM22, TIMM50, TIMP4, TIPARP, TIPIN, TIRAP, TK2, TLE1, TLE2, TLE3, TLE5, TLE6, TM9SF4, TMBIM4, TMC4, TMC6,
TMCC1, TMCC2, TMED1, TMEM100, TMEM102, TMEM11, TMEM11-DT, TMEM116, TMEM120A, TMEM130, TMEM131, TMEM135, TMEM143, TMEM14B, TMEM14B-DT, TMEM14C, TMEM161B, TMEM165, TMEM167B, TMEM187, TMEM198B, TMEM200B, TMEM209, TMEM25, TMEM259,
TMEM260, TMEM263, TMEM263-DT, TMEM37, TMEM39A, TMEM40, TMEM41B, TMEM79, TMEM9, TMEM98, TMOD3, TMPRSS11A, TMSB10, TMT1B, TMTC3, TNC, TNFAIP3, TNFRSF11B, TNFRSF19, TNFRSF9, TNFSF13B, TNIP1, TNPO1, TNRC18, TNS4,
TOM1L1, TOMM34, TOMM40L, TOP2A, TOR1A, TOX2, TOX3, TP53, TP53I13, TP53TG5, TPCN1, TPD52, TPGS1, TPGS2, TPK1, TPM1, TRAF4, TRAF6, TRAJ7, TRAM1, TRAPPC13, TRAPPC14, TRAPPC2, TRAPPC3, TRBC2,
TRBV28, TRBV30, TRDMT1, TRDN, TRHDE, TRIAP1, TRIM22, TRIM23, TRIM32, TRIM46, TRIM47, TRIM67-AS1, TRIM75, TRIP10, TRIP12, TRIP4, TRIP6, TRMT112, TRMT13, TRMT2B, TRMT61B, TRPM7, TRPM8, TRPV3, TSC2,
TSC22D2, TSC22D4, TSHZ1, TSKU, TSKU-AS1, TSN, TSPAN11, TSPAN12, TSPAN18, TSPAN9, TSPOAP1, TSR1, TSR2, TSSK3, TTC17, TTC19, TTC21B, TTC23, TTC3, TTC34, TTC36, TTC36-AS1, TTC39A, TTC39B, TTC5,
TTI1, TTI2, TUBD1, TUBGCP5, TXLNB, TXNDC12, TXNDC15, TXNDC16, TXNL1, TXNL4B, TXNRD2, TYK2, TYRP1, TYW2, U2SURP, U2SURP-AS1, U7, UACA, UBAC2, UBALD1, UBALD2, UBC, UBE2D2, UBE2D3, UBE2E1,
UBE2E3, UBE2G1, UBE2L3, UBE2M, UBE2T, UBE2V1P4, UBFD1, UBQLN1, UBQLN4, UBR5, UBTD2, UBTF, UCHL5, UFC1, UFD1, UGP2, UHRF2, ULK2, UNC79, UNC80, UNK, UPP1, UQCC3, UQCC6, UQCR10,
UQCRFS1, UQCRH, USF1, USP12, USP14, USP15, USP21, USP3, USP31, USP32, USP33, USP35, USP37, USP39, USP48, USP51, USP53, USP54, UST, UTP14A, UTP4, UTRN, UXS1, VAMP1, VAMP2,
VAMP4, VAMP7, VARS1, VARS2, VAT1, VAV3, VCL, VDAC2, VDAC3, VEZF1, VEZT, VGLL3, VGLL4, VHL, VILL, VIRMA, VIRMA-DT, VMA22, VMP1, VN1R34P, VOPP1, VPS13D, VPS26C, VPS29, VPS33A,
VPS35L, VPS37B, VPS45, VPS50, VPS51, VPS53, VPS72, VPS8, VSIG10, VTRNA1-2, VWA5A, VWA5B1, VWCE, WASF2, WASHC5, WASL, WASL-DT, WDFY2, WDFY3, WDFY3-AS2, WDPCP, WDR1, WDR13, WDR17, WDR19,
WDR20, WDR27, WDR31, WDR64, WDR73, WDR74, WDR75, WDR86, WDR86-AS1, WEE1, WLS, WNK3, WNT3, WNT5B, WNT8A, WNT9B, WRAP53, WRNIP1, WT1-AS, WTAP, WWP1, WWTR1, XKR4-AS1, XKR6, XPO1,
XPO6, XRCC2, YAP1, YAP1-DT, YARS1, YIPF4, YLPM1, YOD1, YPEL5, YTHDF2, YWHAE, YWHAG, YY1, Y_RNA, Z83851.1, Z94721.1, Z97198.1, ZBED11, ZBED5, ZBED5-AS1, ZBED6, ZBTB1, ZBTB11, ZBTB12, ZBTB20,
ZBTB25, ZBTB38, ZBTB4, ZBTB40, ZBTB42, ZBTB44, ZC3H11A, ZC3H15, ZC3H4, ZC3H6, ZC3H7A, ZC4H2, ZCCHC12, ZCCHC7, ZCCHC8, ZCWPW1, ZDHHC22, ZFAND6, ZFAT, ZFC3H1, ZFP14, ZFP36L1, ZFP37, ZFP69B, ZFX-AS1,
ZFYVE1, ZFYVE26, ZGRF1, ZIC2, ZIC5, ZMAT5, ZMIZ1-AS1, ZMPSTE24, ZMYM1, ZMYM2, ZMYM3, ZMYM6, ZMYND8, ZNF10, ZNF106, ZNF140, ZNF143, ZNF143-AS1, ZNF175, ZNF185, ZNF202, ZNF207, ZNF217, ZNF223, ZNF256,
ZNF274, ZNF277, ZNF286A, ZNF286B, ZNF296, ZNF300, ZNF317, ZNF321P, ZNF331, ZNF335, ZNF337-AS1, ZNF350, ZNF382, ZNF385C, ZNF385D, ZNF398, ZNF41, ZNF416, ZNF423, ZNF432, ZNF436-AS1, ZNF484, ZNF507, ZNF521, ZNF524,
ZNF577, ZNF585A, ZNF586, ZNF594, ZNF594-DT, ZNF608, ZNF614, ZNF615, ZNF620, ZNF638, ZNF649, ZNF649-AS1, ZNF668, ZNF672, ZNF683, ZNF688, ZNF711, ZNF721, ZNF740, ZNF747, ZNF747-DT, ZNF76, ZNF764, ZNF768, ZNF775,
ZNF785, ZNF787, ZNF793, ZNF793-AS1, ZNF81, ZNF821, ZNF83, ZNF835, ZNF839, ZNF853, ZNF891, ZNHIT3, ZNRF2, ZRANB2, ZRANB2-DT, ZRANB3, ZSCAN16-AS1, ZSCAN18, ZSCAN2, ZSWIM4, ZSWIM6, ZSWIM7, ZSWIM9, ZW10, ZYX,
ZZZ3
